# KCNIP3 (potassium voltage-gated channel interacting protein 3)

Organism: Homo sapiens
Source: ChEA3 tissue library, innate immunity
Content: genes co-expressed with the factor in samples of this tissue

Co-expressed genes (300):
PGBD5, RNF128, RP11-350D17.3, UBASH3B, SPRED1, TNS2, LRRC39, SORCS1, RIMBP3C, TIMP3, LOXL3, MYOZ1, CAMK2B, SPATA18, TGFBR1, RAP2A, SCARB2, TMEM87B, RASL12, TREM2, BP-21264C1.1, PTGFRN, EFR3B, PLXDC2, MEPE,
RHOBTB1, PITPNM3, HAPLN4, PNMA8B, RP3-425C14.7, A2M, LPL, SOCS6, RTKN, ITGB5, NOTCH1, ARHGEF37, PRELID3A, HS2ST1, ZNF75BP, DDIT4L, PROS1, SRRM3, KBTBD13, MAN1B1, ZMAT3, PTPRG, NLK, RASA1, SGSM2,
BTBD3, IGSF21, GOLIM4, TWSG1, TARDBPP1, CD9, SAMD1, KNOP1P3, NACC2, PAQR4, TXNRD3, CSPG4, EPS8, LRATD2, MEGF8, SPTAN1, CLIP2, KCNA2, SH3TC1, FRMD4A, PPP1R26, SNRPN, RAB40B, SPIRE1, SERPINI1,
TLN2, NEK6, MTND1P34, SLC39A10, CPSF1P1, NDUFS1, ATP6AP2, FARP1, FAM219B, BACE1, CELSR1, ADAMTS10, GUCY1A2, TSPAN3, PKD1, RPS6KL1, ARHGAP5, CAMK1, UROS, HPGDS, ADCY6, PCDHGB4, MPDZ, CXXC5, GABARAPL1,
DENND2B, HACD3, ZNF704, PNMA8A, KIF26A, RCC1L, DIP2C, CCSAP, DGKQ, ZNF48, EFNB1, BLCAP, VGLL4, ACAP3, PIK3C2B, CNTN6, B4GAT1, AKAP6, SEZ6L2, LZTS2, USP9Y, KALRN, DCTN1, LAMB2, MTUS2,
RET, PCDHGC3, DIRAS1, RRAGD, SPIN1, USP22, NEDD9, OBSL1, RCBTB2, ARHGEF40, RPL34P17, MRC2, CADM1, TMEM200A, PLCG1, GCLC, CDS2, CIRBP, RGPD5, ASIC1, TBC1D12, GOLGA7B, AMIGO1, ENC1, PSD,
DNAI1, CCDC8, RNF170, PCDHB2, UNC5B, MEX3D, ZBTB4, FAM76A, TIMP2, EEPD1, IBSP, NGRN, NINL, NUAK1, KCTD7, TTLL1, LRIG3, RTL6, TCEAL3, GPR34, SPON1, SMAD5, NUDT3, MMD, ASPNAT,
BEX3, CELF4, SORT1, MBOAT1, TUSC1, PDE3A, GLUD1, ARHGAP39, EPHB2, TMX3, BNC2, ARVCF, TMEM65, CELF5, YWHAH, BMPR1A, FBXW11, BOK, ARHGEF9, SERINC1, CDC14B, CAMSAP1, NR2F6, SCAMP1, EDNRB,
FSBP, RNF187, GPRASP2, EDNRA, AGPAT4, NPTXR, TBC1D16, OMG, ALDH5A1, SLC30A9, PLCG2, GNL1, ARHGAP35, MCF2L, FAM131B, PTMS, RFPL1, FGFR1, GREB1L, CECR2, PNMA1, NALCN, SLC16A1, CHST10, NAP1L1,
CASD1, PIPOX, MTCL1, PGM2L1, CNOT12, JADE1, PIP4K2B, KIRREL1, LGR4, EDA2R, RAB11FIP3, NCKAP5, GPSM1, TTC3, PLXNA2, DENND5B, MMP15, LRRC75B, CAND2, NES, CLSTN1, SARDH, HMGB3, RASA3, ALKBH5,
NUMA1, CCDC102B, PITPNC1, ARMCX3, BRSK2, SYNJ2BP, QKI, RBFOX2, LRP6, FHOD3, RIMBP3, FKBP9, NDN, NFASC, FER1L6, PHYHIP, PCDHGC4, FAM199X, ZFTA, AKIP1, LSM14B, LYPD1, MTURN, PTPN21, CMTM4,
PCLO, NEIL2, RAB6B, ALDH7A1, UBTF, GID8, PRICKLE2, RP11-382A20.3, FBXL7, MAGI1, TRIOBP, RP11-49K24.9, NEO1, PAGR1, ZNF606, SNCAIP, ABCA3, PRXL2A, IFT140, SPEG, RHBDL3, KIF5A, PAK3, AGAP1, SHC2
